Disease: rippling muscle disease 2
Species: Homo sapiens
Database: GenCC gene-disease validity submissions
Identifier: MONDO:0019947

Genes (1):
- CAV3 (caveolin 3): moderate (autosomal dominant, Ambry Genetics)
